mannose-ethanolamine phosphotransferase activity
Schizosaccharomyces pombe, Gene Ontology annotations

Catalysis of the transfer of ethanolamine phosphate to a mannose residue in the GPI lipid precursor.

Identifier: GO:0051377
Synonyms: addition of ethanolamine phosphate to mannose of GPI precursor; EtN-P transferase activity
Parent terms: is a phosphotransferase activity, for other substituted phosphate groups
Aspect: molecular function
Evidence codes: IBA biological aspect of ancestor; IEA electronic annotation

Genes annotated directly (3):
- gpi13 (pig-O family ethanolamine phosphate transferase): enables, IEA; IBA
- its8 (pig-N family GPI synthesis protein): enables, IEA; IBA
- gpi7 (GPI anchor biosynthesis protein Gpi7): enables, IEA; IBA
